Organism: Homo sapiens
Source: Harmonizome dataset GO Biological Process Annotations 2025
Set type: biological process
Association: gene-biological process associations from curated gene annotations
Measurement: association by literature curation

Genes (10):
ANXA2, ECE1, INPP5F, NSF, POPDC1, RAB29, RAMP3, SCRIB, SNCA, VAMP3

Gene set: positive regulation of receptor recycling
Any process that activates or increases the frequency, rate or extent of receptor recycling. (Gene Ontology, GO_0001921)
Link: http://amigo.geneontology.org/amigo/term/GO:0001921
